Organism: Homo sapiens
Source: miEAA, SM2miR mature

microRNAs (14):
hsa-miR-1181, hsa-miR-1207-5p, hsa-miR-134-5p, hsa-miR-135a-3p, hsa-miR-17-5p, hsa-miR-1915-3p, hsa-miR-20a-5p, hsa-miR-20b-5p, hsa-miR-22-3p, hsa-miR-29a-3p, hsa-miR-29b-3p, hsa-miR-371a-5p, hsa-miR-629-3p, hsa-miR-663a

microRNA set: Testosterone + 1,25-Dihydroxyvitamin D3
